microRNA set: AC004381.6
Species: Homo sapiens
Database: miEAA, NPInter mature

microRNAs (5):
- hsa-miR-6088
- hsa-miR-539-3p
- hsa-miR-4770
- hsa-miR-485-3p
- hsa-miR-143-3p
